# EGF receptor signaling pathway

Organism: Mus musculus
Source: PANTHER Pathway, Enrichment Map gene sets
Note: members projected from human orthologs

Genes (85):
- Map2k1 (mitogen-activated protein kinase kinase 1)
- Dab2ip (disabled 2 interacting protein)
- Map2k2 (mitogen-activated protein kinase kinase 2)
- Sos1 (SOS Ras/Rac guanine nucleotide exchange factor 1)
- Grap (GRB2-related adaptor protein)
- Map3k4 (mitogen-activated protein kinase kinase kinase 4)
- Rasa4 (RAS p21 protein activator 4)
- Mapk14 (mitogen-activated protein kinase 14)
- Pik3c3 (phosphatidylinositol 3-kinase catalytic subunit type 3)
- Map2k6 (mitogen-activated protein kinase kinase 6)
- Prkca (protein kinase C, alpha)
- Rasal2 (RAS protein activator like 2)
- Mapk13 (mitogen-activated protein kinase 13)
- Akt3 (Akt serine/threonine kinase 3)
- Pik3cb (phosphatidylinositol-4,5-bisphosphate 3-kinase catalytic subunit beta)
- Phldb2 (pleckstrin homology like domain, family B, member 2)
- Stat5a (signal transducer and activator of transcription 5A)
- Gab1 (growth factor receptor bound protein 2-associated protein 1)
- Rac2 (Rac family small GTPase 2)
- Erbb2 (erb-b2 receptor tyrosine kinase 2)
- Prkcd (protein kinase C, delta)
- Mapk9 (mitogen-activated protein kinase 9)
- Map3k5 (mitogen-activated protein kinase kinase kinase 5)
- Shc1 (src homology 2 domain-containing transforming protein C1)
- Prkci (protein kinase C, iota)
- Pik3r5 (phosphoinositide-3-kinase regulatory subunit 5)
- Pebp4 (phosphatidylethanolamine binding protein 4)
- Stat3 (signal transducer and activator of transcription 3)
- Plcg1 (phospholipase C, gamma 1)
- Prkd1 (protein kinase D1)
- Raf1 (Raf1 proto-oncogene, serine/threonine kinase)
- Pik3cd (phosphatidylinositol-4,5-bisphosphate 3-kinase catalytic subunit delta)
- Prkcb (protein kinase C, beta)
- Map2k4 (mitogen-activated protein kinase kinase 4)
- Mapk11 (mitogen-activated protein kinase 11)
- Shc3 (src homology 2 domain-containing transforming protein C3)
- Stat1 (signal transducer and activator of transcription 1)
- Spry2 (sprouty RTK signaling antagonist 2)
- Pik3c2a (phosphatidylinositol-4-phosphate 3-kinase catalytic subunit type 2 alpha)
- Prkce (protein kinase C, epsilon)
- Spry1 (sprouty RTK signaling antagonist 1)
- Gab3 (growth factor receptor bound protein 2-associated protein 3)
- Egfr (epidermal growth factor receptor)
- Akt2 (Akt serine/threonine kinase 2)
- Erbb3 (erb-b2 receptor tyrosine kinase 3)
- Stat4 (signal transducer and activator of transcription 4)
- Prkch (protein kinase C, eta)
- Map2k7 (mitogen-activated protein kinase kinase 7)
- Mapk1 (mitogen-activated protein kinase 1)
- Mapk8 (mitogen-activated protein kinase 8)
- Mapk12 (mitogen-activated protein kinase 12)
- Hras (Hras proto-oncogene, GTPase)
- Map3k3 (mitogen-activated protein kinase kinase kinase 3)
- Rras (RAS oncogene related)
- Akt1 (Akt serine/threonine kinase 1)
- Stat6 (signal transducer and activator of transcription 6)
- Map3k2 (mitogen-activated protein kinase kinase kinase 2)
- Mras (muscle and microspikes RAS)
- Nf1 (neurofibromin 1)
- Stat5b (signal transducer and activator of transcription 5B)
- Sos2 (SOS Ras/Rho guanine nucleotide exchange factor 2)
- Braf (B-Raf proto-oncogene, serine/threonine kinase)
- Erbb4 (erb-b2 receptor tyrosine kinase 4)
- Shc2 (SHC (Src homology 2 domain containing) transforming protein 2)
- Gab2 (growth factor receptor bound protein 2-associated protein 2)
- Pebp1 (phosphatidylethanolamine binding protein 1)
- Prkcq (protein kinase C, theta)
- Prkd2 (protein kinase D2)
- Mapk3 (mitogen-activated protein kinase 3)
- Araf (Araf proto-oncogene, serine/threonine kinase)
- Spry3 (sprouty RTK signaling antagonist 3)
- Rasa1 (RAS p21 protein activator 1)
- Rac1 (Rac family small GTPase 1)
- Rras2 (RAS oncogene related 2)
- Pik3ca (phosphatidylinositol-4,5-bisphosphate 3-kinase catalytic subunit alpha)
- Map2k3 (mitogen-activated protein kinase kinase 3)
- Mapk10 (mitogen-activated protein kinase 10)
- Pik3c2b (phosphatidylinositol-4-phosphate 3-kinase catalytic subunit type 2 beta)
- Prkcz (protein kinase C, zeta)
- Prkd3 (protein kinase D3)
- Stat2 (signal transducer and activator of transcription 2)
- Nras (Nras proto-oncogene, GTPase)
- Plcg2 (phospholipase C, gamma 2)
- Spry4 (sprouty RTK signaling antagonist 4)
- Prkcg (protein kinase C, gamma)

Identifier: P00018
